GO term: cycloeucalenol cycloisomerase activity
Species: Arabidopsis thaliana
Database: Gene Ontology annotations
Description: Catalysis of the reaction: cycloeucalenol = obtusifoliol.
Identifier: GO:0047793
Synonyms: cycloeucalenol-obtusifoliol isomerase activity
Parent terms: is a intramolecular lyase activity
Aspect: molecular function
Evidence codes: IBA biological aspect of ancestor; IDA direct assay; IEA electronic annotation

Genes annotated directly (1):
- CPI1 (cyclopropyl isomerase): enables, IDA PMID:10788449; IEA; IBA
